SLC25A43 (Homo sapiens): relations recorded in curated interaction databases

SLC25A43 interacts with BRPF3 (BioGRID) [PMID 31753913]; CAND1 (IntAct/BioGRID) [PMID 21145461]; CUL1 (IntAct/BioGRID) [PMID 21145461]; ELAVL1 (BioGRID) [PMID 19322201]; HSPD1 (IntAct/BioGRID) [PMID 28514442, 33961781]; NDEL1 (IntAct/BioGRID) [PMID 28514442, 33961781]; PROSER2 (IntAct/BioGRID) [PMID 28514442, 33961781]; TFAP4 (BioGRID) [PMID 33961781]; TRIM25 (BioGRID) [PMID 29117863].